# Tcf12

Organism: Mus musculus
Source: miEAA, TransmiR Transcription factors precursor

microRNAs (508):
mmu-mir-6362, mmu-mir-297a-2, mmu-mir-124-3, mmu-mir-7066, mmu-mir-877, mmu-mir-128-1, mmu-mir-467a-7, mmu-mir-6931, mmu-mir-669a-6, mmu-mir-15a, mmu-mir-1947, mmu-mir-5126, mmu-mir-6954, mmu-mir-7029, mmu-mir-212, mmu-mir-330, mmu-mir-3091, mmu-mir-20b, mmu-mir-669g, mmu-mir-335, mmu-mir-216a, mmu-mir-664, mmu-mir-6916, mmu-mir-5620, mmu-mir-6932,
mmu-mir-181c, mmu-mir-9768, mmu-mir-6546, mmu-mir-6979, mmu-mir-425, mmu-mir-92a-2, mmu-mir-466f-1, mmu-mir-290a, mmu-mir-7054, mmu-mir-7665, mmu-mir-5104, mmu-mir-124-1, mmu-mir-7043, mmu-mir-322, mmu-mir-698, mmu-mir-7055, mmu-mir-1291, mmu-mir-291a, mmu-mir-466b-5, mmu-mir-1896, mmu-mir-693, mmu-mir-3062, mmu-mir-210, mmu-mir-669m-1, mmu-mir-3097,
mmu-mir-12188, mmu-mir-467c, mmu-mir-26b, mmu-mir-8104, mmu-mir-6930, mmu-mir-6963, mmu-mir-467b, mmu-mir-297a-4, mmu-mir-6905, mmu-mir-6926, mmu-mir-467a-5, mmu-mir-7220, mmu-mir-3068, mmu-mir-6900, mmu-mir-704, mmu-mir-466b-8, mmu-mir-7681, mmu-mir-1945, mmu-mir-18b, mmu-mir-3075, mmu-mir-6984, mmu-mir-30a, mmu-mir-324, mmu-mir-423, mmu-mir-3474,
mmu-mir-669a-11, mmu-mir-8118, mmu-mir-7663, mmu-mir-6967-2, mmu-let-7g, mmu-mir-1967, mmu-mir-669a-4, mmu-mir-151, mmu-mir-5106, mmu-mir-106a, mmu-mir-1968, mmu-mir-7025, mmu-mir-7009, mmu-mir-295, mmu-mir-669p-1, mmu-mir-6943, mmu-mir-6922, mmu-mir-669c, mmu-mir-669k, mmu-mir-6352, mmu-mir-695, mmu-mir-204, mmu-mir-503, mmu-mir-6365, mmu-mir-6933,
mmu-mir-206, mmu-mir-185, mmu-mir-5619, mmu-mir-6368, mmu-mir-211, mmu-mir-1927, mmu-mir-12197, mmu-mir-12200, mmu-mir-3960, mmu-mir-24-1, mmu-mir-6958, mmu-mir-128-2, mmu-mir-1970b, mmu-mir-6946, mmu-mir-99b, mmu-mir-3095, mmu-mir-375, mmu-mir-3473g, mmu-mir-7038, mmu-mir-697, mmu-mir-378c, mmu-mir-129-1, mmu-mir-466b-4, mmu-mir-12186, mmu-mir-7002,
mmu-mir-3971, mmu-mir-1249, mmu-mir-615, mmu-mir-7086, mmu-mir-694, mmu-mir-12180, mmu-mir-5123, mmu-mir-28c, mmu-mir-3092, mmu-mir-7071, mmu-mir-26a-2, mmu-mir-6418, mmu-mir-1942, mmu-mir-6358, mmu-mir-6369, mmu-mir-466b-1, mmu-mir-686, mmu-mir-1929, mmu-mir-486a, mmu-mir-669i, mmu-mir-8092, mmu-mir-6925, mmu-mir-339, mmu-mir-7076, mmu-mir-6956,
mmu-mir-467a-9, mmu-mir-6952, mmu-mir-133b, mmu-mir-466b-7, mmu-mir-7682, mmu-mir-466n, mmu-mir-6400, mmu-mir-6967-1, mmu-mir-7003, mmu-mir-7216, mmu-mir-205, mmu-mir-7068, mmu-mir-130a, mmu-mir-6938, mmu-mir-132, mmu-mir-1964, mmu-mir-141, mmu-mir-669e, mmu-mir-2861, mmu-mir-802, mmu-mir-294, mmu-mir-429, mmu-mir-125a, mmu-mir-7067, mmu-mir-7227,
mmu-mir-8102, mmu-mir-33, mmu-mir-343, mmu-mir-7024, mmu-mir-669o, mmu-mir-302a, mmu-mir-6966, mmu-mir-342, mmu-mir-6994, mmu-mir-106b, mmu-mir-6537, mmu-mir-6371, mmu-mir-7015, mmu-mir-6935, mmu-mir-7073, mmu-mir-6965, mmu-mir-6903, mmu-mir-466l, mmu-mir-467a-4, mmu-mir-6541, mmu-mir-3077, mmu-mir-7019, mmu-mir-1941, mmu-mir-491, mmu-mir-6975,
mmu-mir-6907, mmu-mir-1960, mmu-mir-669a-3, mmu-mir-499, mmu-mir-302c, mmu-mir-7687, mmu-mir-6413, mmu-mir-6374, mmu-mir-3473d, mmu-mir-351, mmu-mir-5136, mmu-mir-6917, mmu-mir-7658, mmu-mir-7235, mmu-mir-466j, mmu-mir-3100, mmu-mir-7047, mmu-mir-7660, mmu-mir-182, mmu-mir-7115, mmu-mir-488, mmu-mir-6970, mmu-mir-466m, mmu-mir-7035, mmu-mir-133a-2,
mmu-mir-1843a, mmu-mir-466b-2, mmu-mir-7689, mmu-mir-1936, mmu-mir-6957, mmu-mir-6950, mmu-mir-7214, mmu-mir-6408, mmu-mir-302b, mmu-mir-196a-1, mmu-mir-3966, mmu-mir-5710, mmu-mir-671, mmu-mir-7662, mmu-mir-7022, mmu-mir-297b, mmu-mir-345, mmu-mir-669m-2, mmu-mir-292a, mmu-mir-761, mmu-mir-346, mmu-mir-6391, mmu-mir-467a-2, mmu-mir-466p, mmu-mir-378a,
mmu-mir-139, mmu-mir-363, mmu-mir-489, mmu-mir-8100, mmu-mir-6918, mmu-mir-296, mmu-mir-12194, mmu-mir-1958, mmu-mir-721, mmu-mir-763, mmu-mir-7212, mmu-mir-7065, mmu-mir-669h, mmu-mir-669j, mmu-mir-7229, mmu-mir-7020, mmu-mir-669d-2, mmu-mir-30e, mmu-mir-103-1, mmu-mir-3618, mmu-mir-466e, mmu-mir-5129, mmu-mir-467e, mmu-mir-10b, mmu-mir-6971,
mmu-mir-7688, mmu-mir-7231, mmu-mir-3067, mmu-mir-298, mmu-mir-5617, mmu-mir-7044, mmu-mir-12185, mmu-mir-7648, mmu-mir-302d, mmu-mir-3967, mmu-mir-3475, mmu-mir-467d, mmu-mir-10a, mmu-mir-5103, mmu-mir-25, mmu-mir-6921, mmu-mir-5046, mmu-mir-1893, mmu-mir-466c-3, mmu-mir-8098, mmu-mir-497b, mmu-mir-8119, mmu-mir-744, mmu-mir-7069, mmu-mir-7080,
mmu-mir-3058, mmu-mir-669a-2, mmu-mir-200c, mmu-mir-669a-10, mmu-mir-6912, mmu-mir-200a, mmu-mir-6997, mmu-mir-297a-3, mmu-let-7e, mmu-mir-6913, mmu-mir-101c, mmu-mir-6896, mmu-mir-6996, mmu-mir-669a-8, mmu-mir-1199, mmu-mir-467a-6, mmu-mir-320, mmu-mir-3064, mmu-mir-5134, mmu-mir-6927, mmu-mir-5104b, mmu-mir-5120, mmu-mir-6402, mmu-mir-7670, mmu-mir-7036b,
mmu-mir-669l, mmu-mir-6969, mmu-mir-511, mmu-mir-1963, mmu-mir-8112, mmu-mir-466b-6, mmu-mir-297c, mmu-mir-153, mmu-mir-1894, mmu-mir-101a, mmu-mir-191, mmu-mir-7037, mmu-mir-669a-9, mmu-mir-467a-8, mmu-mir-7675, mmu-mir-7005, mmu-mir-466f-4, mmu-mir-677, mmu-mir-12193, mmu-mir-7219, mmu-mir-12191, mmu-mir-6998, mmu-mir-30c-1, mmu-mir-1191b, mmu-mir-706,
mmu-mir-3076, mmu-mir-12201, mmu-mir-7001, mmu-mir-669a-5, mmu-mir-6951, mmu-mir-6236, mmu-mir-669a-7, mmu-mir-7653, mmu-mir-467a-3, mmu-mir-466d, mmu-mir-7036a, mmu-mir-7026, mmu-mir-135b, mmu-mir-1946b, mmu-mir-466f-2, mmu-mir-5627, mmu-mir-3078, mmu-mir-6968, mmu-mir-6923, mmu-mir-181d, mmu-mir-32, mmu-mir-23b, mmu-mir-6407, mmu-mir-2139, mmu-mir-5623,
mmu-mir-592, mmu-mir-669b, mmu-mir-16-1, mmu-mir-1306, mmu-mir-7081, mmu-mir-467a-10, mmu-mir-8110, mmu-mir-1231, mmu-mir-770, mmu-mir-6934, mmu-mir-484, mmu-mir-466c-1, mmu-mir-7074, mmu-mir-6941, mmu-mir-27b, mmu-mir-3084-1, mmu-mir-7039, mmu-mir-1949, mmu-mir-6769b, mmu-mir-8094, mmu-mir-7085, mmu-mir-653, mmu-mir-3061, mmu-mir-3063, mmu-mir-6993,
mmu-mir-12187, mmu-mir-709, mmu-mir-719, mmu-mir-3089, mmu-mir-5616, mmu-mir-6897, mmu-mir-9-3, mmu-mir-1b, mmu-mir-466q, mmu-mir-690, mmu-mir-7243, mmu-mir-5098, mmu-mir-466g, mmu-mir-200b, mmu-mir-7075, mmu-mir-6987, mmu-mir-876, mmu-mir-7118, mmu-mir-1933, mmu-mir-6394, mmu-mir-708, mmu-mir-669p-2, mmu-mir-9b-3, mmu-mir-1951, mmu-mir-6353,
mmu-mir-367, mmu-mir-6406, mmu-mir-7a-1, mmu-mir-1195, mmu-mir-7041, mmu-mir-93, mmu-mir-7093, mmu-mir-1955, mmu-mir-3086, mmu-mir-150, mmu-mir-3547, mmu-mir-6405, mmu-mir-3094, mmu-mir-466b-3, mmu-mir-7237, mmu-mir-6999, mmu-mir-466a, mmu-mir-7674, mmu-mir-7654, mmu-mir-7012, mmu-mir-873a, mmu-mir-6347, mmu-mir-7661, mmu-mir-669d, mmu-mir-19b-2,
mmu-mir-692-2, mmu-mir-466f-3, mmu-mir-8114, mmu-mir-293, mmu-mir-5113, mmu-mir-6540, mmu-mir-7656, mmu-mir-6964, mmu-mir-152, mmu-mir-466o, mmu-mir-137, mmu-mir-669f, mmu-mir-7655, mmu-mir-8115, mmu-mir-688, mmu-mir-466c-2, mmu-mir-7090, mmu-mir-6928, mmu-mir-6349, mmu-mir-6392, mmu-mir-148b, mmu-mir-874, mmu-mir-7650, mmu-mir-1943, mmu-mir-5114,
mmu-mir-5122, mmu-mir-8106, mmu-mir-124-2, mmu-mir-5124a, mmu-mir-7b, mmu-mir-190a, mmu-mir-8120, mmu-mir-3080, mmu-mir-7063, mmu-mir-6516, mmu-mir-669a-1, mmu-mir-6898, mmu-mir-7677, mmu-mir-467a-1, mmu-mir-3108, mmu-mir-466h, mmu-mir-1905, mmu-mir-5135, mmu-mir-5618, mmu-mir-12192, mmu-mir-6904, mmu-mir-546, mmu-mir-762, mmu-mir-6241, mmu-mir-6948,
mmu-mir-3109, mmu-mir-3087, mmu-mir-669a-12, mmu-mir-490, mmu-mir-28a, mmu-mir-6909, mmu-mir-1192, mmu-mir-291b
